Disease: schizophrenia 4
Species: Mus musculus
Database: Alliance of Genome Resources disease annotations
Description: A schizophrenia that has material basis in an autosomal dominant mutation of the PRODH gene on chromosome 22q11.21.
Identifier: DOID:0070080
Synonyms: SCHIZOPHRENIA SUSCEPTIBILITY LOCUS, CHROMOSOME 22q11-RELATED; SCZD4
Parent terms: is a autosomal dominant disease; is a schizophrenia
Evidence codes: IEA electronic annotation

Associated genes (1):
- Prodh (proline dehydrogenase): implicated via orthology, IEA based on PRODH (Hsa)
